spondylometaphyseal dysplasia with cone-rod dystrophy
Xenopus laevis, Alliance of Genome Resources disease annotations

A spondylometaphyseal dysplasia characterized by postnatal growth deficiency, profound short stature, rhizomelia with bowing of the lower extremities, platyspondyly with anterior vertebral protrusions, progressive metaphyseal irregularity and cupping with shortened tubular bones, and early-onset progressive visual impairment associated with a pigmentary maculopathy and electroretinographic evidence of cone-rod dysfunction that has material basis in homozygous or compound heterozygous mutation in the PCYT1A gene on chromosome 3q29.

Identifier: DOID:0112300
Synonyms: SMD-CRD; SMDCRD; spondylometaphyseal dysplasia-cone-rod dystrophy syndrome
Parent terms: is a autosomal recessive disease; is a spondylometaphyseal dysplasia; is a retinitis pigmentosa
Evidence codes: IEA electronic annotation

Associated genes (1):
- pcyt1a.L (phosphate cytidylyltransferase 1A, choline L homeolog): implicated via orthology, IEA based on PCYT1A (Hsa)
